GO Biological Process Annotations 2015
Organism: Homo sapiens
Source: Harmonizome

MPST, TST (cyanate catabolic process; The chemical reactions and pathways resulting in the breakdown of cyanate, NCO-, the anion of cyanic acid. (Gene Ontology, GO_0009440))
FOXP3, IL12B, IL12RB1, IL23A, IL23R, IL4 (regulation of t-helper 17 cell differentiation; Any process that modulates the frequency, rate or extent of T-helper 17 cell differentiation. (Gene Ontology, GO_2000319))
GCH1, NIF3L1 (7,8-dihydroneopterin 3'-triphosphate biosynthetic process; The chemical reactions and pathways resulting in the formation of 7,8-dihydroneopterin 3'-triphosphate. (Gene Ontology, GO_0035998))
YARS2 (mitochondrial tyrosyl-trna aminoacylation; The process of coupling threonine to tyrosyl-tRNA in a mitochondrion, catalyzed by tyrosyl-tRNA synthetase. In tRNA aminoacylation, the amino acid is first activated by linkage to AMP and then transferred to either the 2'- or the 3'-hydroxyl group of the 3'-adenosine residue of the tRNA. (Gene Ontology, GO_0070184))
B4GALT1, LALBA (lactose biosynthetic process; The chemical reactions and pathways resulting in the formation of lactose, the disaccharide galactopyranosyl-glucose. (Gene Ontology, GO_0005989))
PAX2, PAX8 (kidney field specification; The process that results in the delineation of regions of the embryo into the area in which the kidney rudiment will develop. (Gene Ontology, GO_0072004))
NCK1, PPP2R1A (peptidyl-serine dephosphorylation; The removal of phosphoric residues from peptidyl-O-phospho-L-serine to form peptidyl-serine. (Gene Ontology, GO_0070262))
NLGN1, SYNJ1, TOR1A (positive regulation of synaptic vesicle recycling; Any process that activates or increases the frequency, rate or extent of synaptic vesicle recycling. (Gene Ontology, GO_1903423))
PTGS2 (maintenance of blood-brain barrier; Preserving the permeability barrier between the blood and the brain in a stable functional or structural state. The cells in the brain are packed tightly together preventing the passage of most molecules from the blood into the brain. Only lipid soluble molecules or those that are actively transported can pass through the blood-brain barrier. (Gene Ontology, GO_0035633))
DMRT1, DMRT3, FKBP4, SIX4 (male sex differentiation; The establishment of the sex of a male organism by physical differentiation. (Gene Ontology, GO_0046661))
SNAI2 (desmosome disassembly; The controlled breakdown of a desmosome. A desmosome is a patch-like intercellular junction found in vertebrate tissues, consisting of parallel zones of two cell membranes, separated by an space of 25-35 nm, and having dense fibrillar plaques in the subjacent cytoplasm. (Gene Ontology, GO_0035921))
CDKN1C, SETD2, TRIM28, WNT7B (embryonic placenta morphogenesis; The process in which the embryonic placenta is generated and organized. (Gene Ontology, GO_0060669))
DHFR2 (pyrimidine deoxyribonucleoside biosynthetic process; The chemical reactions and pathways resulting in the formation of any one of a family of organic molecules consisting of a pyrimidine base covalently bonded to a sugar deoxyribose (a deoxyribonucleoside). (Gene Ontology, GO_0046126))
FAP (melanocyte proliferation; The multiplication or reproduction of melanocytes, resulting in the expansion of a cell population. A melanocyte is a pigment cell derived from the neural crest. It contains melanin-filled pigment granules, which give a brown to black appearance. (Gene Ontology, GO_0097325))
GATA6, NFIB, NKX2-1, RBPJ (clara cell differentiation; The process in which a relatively unspecialized cell acquires specialized features of a Clara cell. A Clara cell is an unciliated epithelial cell found in the respiratory and terminal bronchioles. (Gene Ontology, GO_0060486))
CSF2RB, GSK3A, GSK3B, IL3RA, MT2A (cellular response to interleukin-3; Any process that results in a change in state or activity of a cell (in terms of movement, secretion, enzyme production, gene expression, etc.) as a result of an interleukin-3 stimulus. (Gene Ontology, GO_0036016))
HEG1 (lymph circulation; The flow of lymph through the body of an animal. (Gene Ontology, GO_0003017))
PINK1 (positive regulation of cristae formation)
OVOL2, PROX1, SOX17, SOX18 (endocardium formation; Formation of the endocardium of the heart. The endocardium is an anatomical structure comprised of an endothelium and an extracellular matrix that forms the innermost layer of tissue of the heart, and lines the heart chambers. (Gene Ontology, GO_0060214))
CYP26A1, CYP26B1, CYP26C1 (diterpenoid catabolic process; The chemical reactions and pathways resulting in the breakdown of diterpenoid compounds, terpenoids with four isoprene units. (Gene Ontology, GO_0016103))
POR (nitric oxide catabolic process; The chemical reactions and pathways resulting in the breakdown of nitric oxide, nitrogen monoxide (NO), a colorless gas only slightly soluble in water. (Gene Ontology, GO_0046210))
DDC, TPH1, TPH2 (serotonin biosynthetic process; The chemical reactions and pathways resulting in the formation of serotonin (5-hydroxytryptamine), a monoamine neurotransmitter occurring in the peripheral and central nervous systems, also having hormonal properties. (Gene Ontology, GO_0042427))
AGT, NOTCH1, RGCC, SMAD3, SOX9, TGFB1 (regulation of extracellular matrix assembly; Any process that modulates the frequency, rate or extent of extracellular matrix assembly. (Gene Ontology, GO_1901201))
HOXA1 (abducens nerve formation; The process that gives rise to the abducens nerve. This process pertains to the initial formation of a structure from unspecified parts. The motor function of the abducens nerve is to contract the lateral rectus which results in abduction of the eye. (Gene Ontology, GO_0021599))
NUMB, NUMBL (neuroblast division in subventricular zone; The division of neuroblasts in the subventricular zone of the forebrain. The interneuron precursors that these cells give rise to include adult olfactory bulb interneurons and migrate tangentially. (Gene Ontology, GO_0021849))
NPY5R (generation of ovulation cycle rhythm; The process which controls the timing of the type of sexual cycle seen in female mammals. (Gene Ontology, GO_0060112))
RAB11B, RAB3A (constitutive secretory pathway; A process of exocytosis found in all eukaryotic cells, in which transport vesicles destined for the plasma membrane leave the trans-Golgi network in a steady stream. Upon exocytosis, the membrane proteins and lipids in these vesicles provide new components for the plasma membrane, and the soluble proteins inside the vesicles are released into the extracellular space. (Gene Ontology, GO_0045054))
MUSK (regulation of protein geranylgeranylation; Any process that modulates the frequency, rate or extent of protein geranylgeranylation. (Gene Ontology, GO_2000539))
NRP1, RBPJ (blood vessel endothelial cell fate specification; The process involved in the specification of identity of a blood vessel endothelial cell. Once specification has taken place, a cell will be committed to differentiate down a specific pathway if left in its normal environment. A blood vessel endothelial cell is an endothelial cell of the vascular tree, which includes blood vessels and lymphatic vessels. (Gene Ontology, GO_0097101))
F2RL1 (regulation of neutrophil mediated cytotoxicity; Any process that modulates the rate, frequency or extent of neutrophil mediated killing of a target cell, the directed killing of a target cell by a neutrophil. (Gene Ontology, GO_0070948))
